Gene list: Methyltransferase domain
Species: Homo sapiens
Database: Harmonizome dataset InterPro Predicted Protein Domain Annotations
Link: https://www.ebi.ac.uk/interpro/entry/IPR025714
Set type: protein domain
Association: protein-protein domain associations by sequence similarity to domain signatures
Measurement: association by computational motif search

Genes (9):
- AS3MT (arsenite methyltransferase)
- CSKMT (citrate synthase lysine methyltransferase)
- EEF1AKMT2 (EEF1A lysine methyltransferase 2)
- GSTCD (glutathione S-transferase C-terminal domain containing)
- METTL24 (methyltransferase like 24)
- METTL25 (methyltransferase like 25)
- METTL25B (methyltransferase like 25B)
- PRMT1 (protein arginine methyltransferase 1)
- TRMT2B (tRNA methyltransferase 2B)
